PANTHER Pathways
Organism: Homo sapiens
Source: Harmonizome
Sets of proteins participating in pathways from PANTHER

PDXK, PNPO (Pyridoxal phosphate salvage pathway)
PHGDH, PSAT1, PSPH (Serine glycine biosynthesis)
THNSL1 (Threonine biosynthesis; The chemical reactions and pathways resulting in the formation of threonine (2-amino-3-hydroxybutyric acid), a polar, uncharged, essential amino acid found in peptide linkage in proteins. (Gene Ontology, GO_0009088))
HDC (Histamine synthesis; The chemical reactions and pathways resulting in the formation of histamine, a physiologically active amine, found in plant and animal tissue and released from mast cells as part of an allergic reaction in humans. (Gene Ontology, GO_0001694))
ABAT, ALDH5A1, GAD1, GAD2 (Gamma-aminobutyric acid synthesis; The chemical reactions and pathways resulting in the formation of gamma-aminobutyric acid (GABA, 4-aminobutyrate), an amino acid which acts as a neurotransmitter in some organisms. (Gene Ontology, GO_0009449))
MTR (Methionine biosynthesis; The chemical reactions and pathways resulting in the formation of methionine (2-amino-4-(methylthio)butanoic acid), a sulfur-containing, essential amino acid found in peptide linkage in proteins. (Gene Ontology, GO_0009086))
PDXK, PNPO, PSAT1 (Vitamin B6 metabolism; The chemical reactions and pathways involving any of the vitamin B6 compounds: pyridoxal, pyridoxamine and pyridoxine and the active form, pyridoxal phosphate. (Gene Ontology, GO_0042816))
PRPF3, SNRNP40, SNRPA, SNRPB2, ZRSR2 (mRNA splicing)
ADA, APRT, HPRT1, PNP, XDH (Adenine and hypoxanthine salvage pathway)
CDA, TK1 (Salvage pyrimidine deoxyribonucleotides)
ASNS (Asparagine and aspartate biosynthesis)
AMDHD2, GFPT1, GFPT2, GNPDA1, GNPDA2, NPL (N-acetylglucosamine metabolism; The chemical reactions and pathways involving N-acetylglucosamine. The D isomer is a common structural unit of glycoproteins in plants, bacteria and animals; it is often the terminal sugar of an oligosaccharide group of a glycoprotein. (Gene Ontology, GO_0006044))
GMDS, GMPPA, GMPPB, MPI, PMM1, PMM2 (Mannose metabolism; The chemical reactions and pathways involving mannose, the aldohexose manno-hexose, the C-2 epimer of glucose. The D-(+)-form is widely distributed in mannans and hemicelluloses and is of major importance in the core oligosaccharide of N-linked oligosaccharides of glycoproteins. (Gene Ontology, GO_0006013))
CYP27A1, CYP27B1, CYP27C1, GC, RXRA, VDR (Vitamin D metabolism and pathway)
LIPC, LIPE (Triacylglycerol metabolism; The chemical reactions and pathways involving triglyceride, any triester of glycerol. The three fatty acid residues may all be the same or differ in any permutation. Triglycerides are important components of plant oils, animal fats and animal plasma lipoproteins. (Gene Ontology, GO_0006641))
AMPD3, GDA, NT5E, XDH (Purine metabolism; The chemical reactions and pathways involving one of a family of organic molecules consisting of a purine base covalently bonded to a sugar ribose (a ribonucleoside) or deoxyribose (a deoxyribonucleoside). (Gene Ontology, GO_0042278))
SUGCT (Carnitine metabolism; The chemical reactions and pathways involving carnitine (hydroxy-trimethyl aminobutyric acid), a compound that participates in the transfer of acyl groups across the inner mitochondrial membrane. (Gene Ontology, GO_0009437))
ASL, ASS1, CAD, CPS1, NAGS, OTC (Arginine biosynthesis; The chemical reactions and pathways resulting in the formation of arginine, 2-amino-5-(carbamimidamido)pentanoic acid. (Gene Ontology, GO_0006526))
DCAKD, PANK1, PANK2, PANK3, PANK4, PPCS (Coenzyme A biosynthesis; The chemical reactions and pathways resulting in the formation of coenzyme A, 3'-phosphoadenosine-(5')diphospho(4')pantatheine, an acyl carrier in many acylation and acyl-transfer reactions in which the intermediate is a thiol ester. (Gene Ontology, GO_0015937))
ATP5F1B, ATP5F1C (ATP synthesis; The chemical reactions and pathways resulting in the formation of ATP, adenosine 5'-triphosphate, a universally important coenzyme and enzyme regulator. (Gene Ontology, GO_0006754))
